Organism: Homo sapiens
Source: Gene Ontology annotations
Aspect: molecular function
Further genes annotated only to more specific terms: 1526
Evidence codes: IEA electronic annotation; ISS sequence or structural similarity

Genes annotated directly (4):
- AKT2 (AKT serine/threonine kinase 2): enables, IEA
- AKT1 (AKT serine/threonine kinase 1): enables, IEA
- AKT3 (AKT serine/threonine kinase 3): enables, IEA
- UCP1 (uncoupling protein 1): enables, ISS; IEA

GO term: purine ribonucleotide binding
Binding to a purine ribonucleotide, any compound consisting of a purine ribonucleoside that is esterified with (ortho)phosphate or an oligophosphate at any hydroxyl group on the ribose moiety.
Identifier: GO:0032555
Parent terms: is a purine nucleotide binding; is a ribonucleotide binding
Child terms with annotated genes: adenyl ribonucleotide binding (1202); guanyl ribonucleotide binding (354)
